Cell type: Epithelial cell, Intestine, Colon Cancer
Species: Homo sapiens
Database: CellMarker 2.0
Cell Ontology: CL:0000066
Papers: M2 Macrophage-Derived Exosomes Promote Cell Migration and Invasion in Colon Cancer. Cancer research 2019 (PMID 30401711)
Tissue: Intestine
Condition: Colon Cancer

Marker genes (2):
- CD34 (CD34 molecule): experiment (PMID 30401711)
- SMARCA4 (SWI/SNF related BAF chromatin remodeling complex subunit ATPase 4): reported as BRG1; experiment (PMID 30401711)
